ANKRD28
Homo sapiens, Enrichr library BioPlex 2017

Set type: proteins that physically interact with the named protein or belong to its complex
Resource: http://bioplex.hms.harvard.edu/

Genes (17):
ANKRD44 AP2M1 CAMK4 CDKL1 DCLRE1C FOXD4L6 HOXC4 MRPS7 NECAP2 PLK2 PPP6R2 SDCBP TRMT2A USP10 UTP4 ZNF574 ZNF785
